# ulnar nerve

Organism: Mus musculus
Source: Alliance of Genome Resources curated wild-type expression
Aspect: anatomical structure

Genes expressed here (2):
- Prph (peripherin): (TS21, immunohistochemistry) PMID:24052814
- Nefm (neurofilament, medium polypeptide): (TS20, immunohistochemistry) PMID:20573699; (TS20, immunohistochemistry) PMID:21156168; 3 more

Identifier: EMAPA:17279
Parent terms: is a peripheral nerve; part of brachial plexus
